LINC01638 (long independently transcribed non-coding RNA 1638)
Homo sapiens, LncTarD

Positively regulated targets (3):
- BATF3 (basic leucine zipper ATF-like transcription factor 3): Laryngeal squamous cell carcinoma, ceRNA(miR-523-5p), cell proliferation(+);cell invasion(+);cell migration(+);cell growth(+); PMID 33714208
- ROCK2 (Rho associated coiled-coil containing protein kinase 2): Urinary bladder cancer, cell migration(+);cell invasion(+);cancer recurrence(+); PMID 31620199
- TGFB1 (transforming growth factor beta 1): Pancreatic ductal adenocarcinoma, cell migration(+);cell invasion(+); PMID 31702018
